# hereditary spherocytosis type 3

Organism: Homo sapiens
Source: Rat Genome Database disease ontology annotations
Evidence codes: EXP inferred from experiment; IAGP association of genotype and phenotype; ISS sequence or structural similarity

A hereditary spherocytosis that has material basis in an autosomal dominant mutation of the SPTA1 gene on chromosome 1q23.1.

Genes annotated directly (3):
- SPTB (spectrin beta, erythrocytic): IAGP from ClinVar
- SZT2 (SZT2 subunit of KICSTOR complex): IAGP from ClinVar PMID:23932106
- SPTA1 (spectrin alpha, erythrocytic 1): EXP from CTD; IAGP from ClinVar; IAGP from OMIM; 6 more

Identifier: DOID:0110918
Synonyms: hereditary spherocytosis 3; HS3; SPH3; spherocytosis type 3; spherocytosis type 3, autosomal recessive
Parent terms: is a autosomal recessive disease; is a hereditary spherocytosis
